Organism: Homo sapiens
Source: Probes & Drugs

Targets (10):
- ALDH1A1 (aldehyde dehydrogenase 1 family member A1): biochemical pActivity 4.65
- KDM4E (lysine demethylase 4E): biochemical pActivity 5.05
- LMNA (lamin A/C): biochemical pActivity 6.5
- MAOA (monoamine oxidase A): biochemical pActivity 4.52
- NPC1 (NPC intracellular cholesterol transporter 1): biochemical pActivity 5.5
- PPO1: biochemical pActivity 5.27
- PPO2: biochemical pActivity 5.27
- PPO3: biochemical pActivity 5.27
- PPO4: biochemical pActivity 5.27
- RAB9A (RAB9A, member RAS oncogene family): biochemical pActivity 5.5

Compound: PD218544
